microRNA set: ZNF652P1
Species: Homo sapiens
Database: miEAA, NPInter mature

microRNAs (2):
- hsa-miR-760
- hsa-miR-149-3p
